Relations of Homo sapiens CNOT2 in curated interaction databases, through Pathway Commons

CNOT2 interacts with AGO1 (BioGRID) [PMID 29395067]; AGO2 (IntAct/BioGRID) [PMID 21981923, 29395067]; AGO3 (BioGRID) [PMID 29395067]; AKIP1 (IntAct/BioGRID) [PMID 26496610]; ALMS1 (BioGRID) [PMID 29395067]; ANKHD1 (BioGRID) [PMID 29395067]; ANKRD17 (BioGRID) [PMID 29395067]; ARMC5 (IntAct/BioGRID) [PMID 32296183]; AURKA (BioGRID) [PMID 26186194]; BCL6 (IntAct/BioGRID) [PMID 32296183]; BEX1 (IntAct/BioGRID) [PMID 32296183]; BMPR1A (BioGRID) [PMID 27684187]; BTRC (IntAct/BioGRID) [PMID 28514442, 33961781]; CACNA2D1 (IntAct/BioGRID) [PMID 26496610]; CALD1 (BioGRID) [PMID 35271311]; CAPZA1 (BioGRID) [PMID 33961781]; CAPZA2 (IntAct/BioGRID) [PMID 26186194, 28514442, 33961781]; CAPZB (BioGRID) [PMID 26344197, 33961781, 35271311]; CCHCR1 (IntAct/BioGRID) [PMID 32296183]; CCNF (BioGRID) [PMID 36114006]; CEP192 (BioGRID) [PMID 29395067]; CEP85 (BioGRID) [PMID 29395067]; CFAP68 (IntAct/BioGRID) [PMID 32296183]; CFTR (IntAct) [PMID 36012204]; CIMIP1 (IntAct/BioGRID) [PMID 32296183].
CNOT2 interacts with CNKSR3 (IntAct/BioGRID) [PMID 26496610]; CNOT1 (IntAct/DIP/BioGRID/HPRD) [PMID 10637334, 11805826, 16778766, 21984185, 26496610, 27173435 and 3 more]; CNOT10 (IntAct/DIP/BioGRID) [PMID 11805826, 21984185, 26496610, 27173435, 29395067, 33961781 and 1 more]; CNOT11 (IntAct/BioGRID) [PMID 26496610, 27173435, 28514442, 29395067, 33961781]; CNOT3 (IntAct/DIP/BioGRID/HPRD) [PMID 16189514, 16778766, 20211142, 21984185, 26344197, 26496610 and 5 more]; CNOT4 (BioGRID) [PMID 29395067, 30692204, 35831314]; CNOT6 (IntAct/DIP/BioGRID) [PMID 11805826, 17452450, 27173435, 29395067]; CNOT6L (IntAct/BioGRID) [PMID 17452450, 26496610, 27173435, 29395067, 33961781]; CNOT7 (IntAct/DIP/BioGRID) [PMID 11805826, 21984185, 26186194, 27173435, 28514442, 29395067 and 1 more]; CNOT8 (IntAct/DIP/BioGRID/HPRD) [PMID 11805826, 16778766, 26496610, 29395067]; CNOT9 (IntAct/DIP/BioGRID) [PMID 11805826, 21984185, 26496610, 27173435, 29395067]; CPEB1 (IntAct/BioGRID) [PMID 35140242]; CPEB4 (BioGRID) [PMID 29395067]; CPVL (BioGRID) [PMID 29395067]; CSTF2 (IntAct/BioGRID) [PMID 32296183]; CTNNB1 (BioGRID) [PMID 27684187]; DDB1 (IntAct/BioGRID) [PMID 20211142]; DDX11 (IntAct/BioGRID) [PMID 26496610]; DDX24 (IntAct/BioGRID) [PMID 26496610]; DDX6 (BioGRID) [PMID 29395067]; DISC1 (IntAct) [PMID 31413325]; DNAJA1 (BioGRID) [PMID 29395067]; DSCR9 (IntAct) [PMID 35914814]; DYRK1A (BioGRID) [PMID 30773093]; EGLN3 (IntAct/BioGRID) [PMID 26972000].
CNOT2 interacts with EIF4E2 (BioGRID) [PMID 29395067]; EIF4ENIF1 (BioGRID) [PMID 29395067]; EIF6 (IntAct/BioGRID) [PMID 26496610]; ENTR1 (BioGRID) [PMID 29395067]; ESR1 (IntAct/BioGRID) [PMID 31527615]; ESR2 (BioGRID) [PMID 29509190]; FAM120C (BioGRID) [PMID 29395067]; FAM193A (BioGRID) [PMID 29395067]; FANCD2OS (BioGRID) [PMID 33961781]; FHL2 (IntAct/BioGRID) [PMID 26496610, 33961781]; FUBP3 (BioGRID) [PMID 29395067]; FXR2 (BioGRID) [PMID 29395067]; G3BP1 (BioGRID) [PMID 29395067]; GADD45B (IntAct/BioGRID) [PMID 28514442, 33961781]; GALNT10 (IntAct/BioGRID) [PMID 32296183]; GARRE1 (BioGRID) [PMID 29395067]; GCSAM (IntAct/BioGRID) [PMID 32296183]; GIGYF1 (BioGRID) [PMID 29395067]; GLA (IntAct/BioGRID) [PMID 27173435]; GPBP1L1 (IntAct/BioGRID) [PMID 28514442, 29395067, 33961781]; GPS1 (IntAct/BioGRID) [PMID 32296183]; GPS2 (IntAct/BioGRID) [PMID 16712523]; HDAC2 (BioGRID) [PMID 30737378]; HDAC3 (IntAct/BioGRID) [PMID 16712523]; HELZ (BioGRID) [PMID 29395067].
CNOT2 interacts with HNF4A (BIND) [PMID 14988562]; HSCB (IntAct/BioGRID) [PMID 28380382]; HSF2BP (IntAct/BioGRID) [PMID 32296183]; HSPA8 (BioGRID) [PMID 27684187]; HTT (IntAct/BioGRID) [PMID 25959826]; JMJD1C (BioGRID) [PMID 29395067]; KANSL3 (IntAct/BioGRID) [PMID 26496610]; KIAA0232 (BioGRID) [PMID 29395067]; KLKB1 (IntAct/BioGRID) [PMID 28514442]; LARP1 (IntAct/BioGRID) [PMID 26496610]; LCOR (IntAct/BioGRID) [PMID 26496610]; LSM14A (BioGRID) [PMID 29395067]; MACO1 (BioGRID) [PMID 29395067]; MAGEA9 (BioGRID) [PMID 33961781]; MAGEA9B (BioGRID) [PMID 33961781]; MEX3B (BioGRID) [PMID 29395067]; MINK1 (IntAct/BioGRID) [PMID 32707033, 33961781]; MMP7 (IntAct/BioGRID) [PMID 26186194, 28514442, 33961781]; MRPS12 (IntAct/BioGRID) [PMID 26496610]; MTFR1L (IntAct/BioGRID) [PMID 32296183]; N4BP2 (BioGRID) [PMID 29395067]; NANOS1 (BioGRID) [PMID 33961781]; NANOS2 (IntAct/BioGRID) [PMID 28514442, 33961781]; NCOR1 (BioGRID) [PMID 16712523]; NCOR2 (BioGRID) [PMID 16712523].
CNOT2 interacts with NFKB1 (IntAct/BioGRID) [PMID 27173435]; NLK (IntAct/BioGRID) [PMID 23602568, 33961781]; NUP35 (BioGRID) [PMID 32344865]; OBI1 (BioGRID) [PMID 24778252, 29395067, 34887419]; PABPN1L (BioGRID) [PMID 33961781]; PAN2 (DIP) [PMID 21984185]; PATL1 (BioGRID) [PMID 29395067]; PDK4 (IntAct/BioGRID) [PMID 32707033]; POLD1 (IntAct/BioGRID) [PMID 26496610]; PRR35 (IntAct/BioGRID) [PMID 32296183]; PRRC2A (BioGRID) [PMID 29395067]; PRRC2B (BioGRID) [PMID 29395067]; PRRC2C (BioGRID) [PMID 29395067]; PSMB4 (IntAct/BioGRID) [PMID 32296183]; PSPC1 (BioGRID) [PMID 35271311]; PUM1 (BioGRID) [PMID 29395067]; PUM2 (BioGRID) [PMID 29395067]; R3HDM2 (BioGRID) [PMID 29395067]; RACK1 (IntAct/BioGRID) [PMID 32296183]; RAVER1 (BioGRID) [PMID 29395067]; RBMS1 (BioGRID) [PMID 29395067]; RC3H1 (BioGRID) [PMID 23663784, 26170170, 29395067, 30209976]; RC3H2 (BioGRID) [PMID 23663784, 29395067, 30209976]; RIBC1 (IntAct/BioGRID) [PMID 28514442, 29395067, 33961781]; RNF214 (BioGRID) [PMID 29395067].
CNOT2 interacts with RPL12 (IntAct/BioGRID) [PMID 26496610]; RPS16 (BioGRID) [PMID 35271311]; RPS20 (BioGRID) [PMID 34079125]; SAMD4A (IntAct) [PMID 36931259]; SAMD4B (BioGRID) [PMID 29395067]; SCGN (BioGRID) [PMID 33961781]; SEC16A (BioGRID) [PMID 29395067]; SERBP1 (BioGRID) [PMID 34079125]; SMG5 (BioGRID) [PMID 29395067]; SMG7 (BioGRID) [PMID 29395067]; SQSTM1 (BioGRID) [PMID 28537904]; SS18 (IntAct) [PMID 20195357]; SS18L2 (IntAct/BioGRID) [PMID 26496610]; STK38L (IntAct) [PMID 30108113]; SUGT1 (BioGRID) [PMID 29395067]; TBX2 (IntAct/BioGRID) [PMID 32296183]; TDRD3 (BioGRID) [PMID 29395067]; TEKT3 (IntAct/BioGRID) [PMID 32296183]; TEX13A (IntAct/BioGRID) [PMID 28514442, 33961781]; THRSP (BioGRID) [PMID 33961781]; TMEM131 (BioGRID) [PMID 29395067, 33961781]; TMEM165 (IntAct/BioGRID) [PMID 26496610]; TNKS1BP1 (IntAct/BioGRID) [PMID 26496610, 27173435, 29395067, 33787085, 35831314]; TNRC6A (IntAct/BioGRID) [PMID 21981923, 29395067]; TNRC6B (IntAct/BioGRID) [PMID 21981923, 29395067].
CNOT2 interacts with TNRC6C (IntAct/DIP/BioGRID) [PMID 21981923, 21984185, 29395067]; TOB1 (IntAct/BioGRID) [PMID 18377426, 28514442, 33961781]; TOP3B (BioGRID) [PMID 29395067]; TTC17 (BioGRID) [PMID 29395067]; UBAP2 (BioGRID) [PMID 29395067]; UBAP2L (BioGRID) [PMID 29395067]; UHMK1 (IntAct/BioGRID) [PMID 32707033]; UNK (BioGRID) [PMID 29395067]; UPF1 (IntAct/BioGRID) [PMID 26496610]; USP24 (IntAct/BioGRID) [PMID 26496610]; VCP (BioGRID) [PMID 23383273]; WDCP (BioGRID) [PMID 29395067]; WDR26 (IntAct/BioGRID) [PMID 26496610]; WRAP73 (IntAct/BioGRID) [PMID 26186194, 28514442]; XPO1 (IntAct/BioGRID) [PMID 26496610, 26673895]; YTHDF1 (BioGRID) [PMID 29395067]; YTHDF2 (BioGRID) [PMID 29395067]; YTHDF3 (BioGRID) [PMID 29395067]; ZC3H7A (BioGRID) [PMID 29395067, 30995489]; ZFHX3 (IntAct/BioGRID) [PMID 32296183]; ZFP36 (BioGRID) [PMID 29395067]; ZFP36L1 (IntAct) [PMID 36931259]; ZRANB1 (BioGRID) [PMID 35944360].
CNOT2 is affected by divalent metal cation (IntAct) [PMID 14681455, 19558367, 24121232, 31320642, 33138308]; magnesium(2+) (IntAct) [PMID 14681455, 19558367, 24121232, 31320642, 33138308].
CNOT2 is in a complex with CNOT1 (IntAct/CORUM) [PMID 14681455, 19558367, 23232451, 24121232, 31320642, 33138308]; CNOT10 (IntAct/CORUM) [PMID 14681455, 19558367, 23232451, 24121232, 31320642, 33138308]; CNOT11 (IntAct/CORUM) [PMID 14681455, 19558367, 23232451, 24121232, 31320642, 33138308]; CNOT3 (IntAct/CORUM) [PMID 14681455, 19558367, 23232451, 24121232, 31320642, 33138308]; CNOT4 (IntAct) [PMID 14681455, 19558367, 24121232, 31320642, 33138308]; CNOT6 (IntAct/CORUM) [PMID 14681455, 19558367, 23232451, 24121232, 31320642, 33138308]; CNOT6L (IntAct/CORUM) [PMID 14681455, 19558367, 23232451, 24121232, 31320642, 33138308]; CNOT7 (IntAct/CORUM) [PMID 14681455, 19558367, 23232451, 24121232, 31320642, 33138308]; CNOT8 (IntAct/CORUM) [PMID 14681455, 19558367, 24121232, 31320642, 33138308]; CNOT9 (IntAct/CORUM) [PMID 14681455, 19558367, 23232451, 24121232, 31320642, 33138308]; TNKS1BP1 (IntAct/CORUM) [PMID 14681455, 19558367, 24121232, 31320642, 33138308].